Regulator: mmu-miR-369-5p
Species: Mus musculus
Database: RegNetwork

Targets (84):
Chsy1, Moxd1, Cfl2, Adgre4, Egflam, Kif14, Txnl4a, Nppa, Ptges3, Clasp2, Sema6d, Cic, Nup58, Ddit4l, Ube2n, Ascc3, Rnf111, Add3, Gdf10, Zeb2, Asxl1, Slc8a1, Slc44a1, Eif2s2, Gcc2,
Trmt2b, Psg19, Pou5f1, Smarce1, Med12l, Stk17b, Cish, Slain2, Lmnb1, Rnf185, Zfp711, Iffo2, Spon1, Vxn, Efnb3, Gnas, Axin2, Csrnp2, Adam9, Tent4b, Irf1, AI593442, Rab39b, Nell2, Mafb,
Pcmtd2, Rnf128, Inpp4a, Pisd, Iqgap1, Hsf2bp, Lhfpl2, Ntrk2, Fbn1, Pacsin2, Selenoi, Hif1a, Gabarap, Klra9, Hrnr, Akip1, Rtl3, Synj1, Nell1, Pgm2l1, Kdm2a, Slc15a2, Dhx15, Reln, Fbxo25,
Macf1, Sptbn1, Arid5b, Fubp1, Stk35, Zfand6, Thap12, BC030336, Tmem158
